Disease: beta-thalassemia major
Species: Homo sapiens
Database: GenCC gene-disease validity submissions
Identifier: MONDO:0016486

Genes (1):
- HBB (hemoglobin subunit beta): supportive (autosomal recessive, Orphanet) PMID:21886666
